Gene list: TBX5 human tf ARCHS4 coexpression
Species: Homo sapiens
Database: Enrichr library ARCHS4 TFs Coexp
Set type: genes whose expression correlates most with the named gene across public RNA-seq samples
Resource: http://amp.pharm.mssm.edu/archs4

Genes (298):
AC013461.1, ACKR4, ADAM33, ADAMTS1, ADAMTS2, ADGRA2, ADGRD1, AEBP1, ALDH1L2, ALPK2, AMOTL2, ANGPTL2, ANKRD1, ANTXR1, ARHGEF17, ARID5B, ASPN, ATP2B4, BDKRB2, BDNF, BICC1, C1orf198, C1R, C1S, CACNA1C,
CALD1, CALU, CAV1, CAV2, CAVIN1, CCDC80, CD248, CDH11, CEMIP, CHRM2, CITED2, CKAP4, CLIC4, CLMP, COL10A1, COL12A1, COL15A1, COL16A1, COL1A1, COL1A2, COL3A1, COL5A1, COL5A2, COL6A1, COL6A2,
COL6A3, COPZ2, CPZ, CREB3L1, CRIM1, CRISPLD2, CRYGN, CTHRC1, CTIF, CTSK, CYBRD1, DAB2, DCN, DDR2, DKK3, DLC1, DMPK, DRAM1, DSEL, ECM1, EDA2R, EDNRA, EFEMP2, EHD2, EHD3,
EMILIN1, EPAS1, EVC, EVC2, EXT1, FABP3, FAM114A1, FBLN1, FBLN2, FBLN5, FBN1, FBN2, FGF5, FHL2, FHOD3, FKBP10, FKBP9, FLNC, FN1, FOXF1, FRMD6, FSTL1, FZD2, GALNT5, GAS1,
GAS6, GJA3, GLT8D2, GPC1, GPR176, GPX8, GREM1, H3-7, HCG4, HCN4, HEG1, HOXA11, HOXA13, HRC, HSPB7, IFI44L, IFITM3, IGFBP4, IGFBP5, IL12A, IL1R1, IL6ST, IRAG1, IRS1, ITGB1,
JCAD, KANK2, KDELR3, KIAA1217, KIF13A, KIF26B, KIRREL1, KLKP1, LAMA2, LAMA4, LAMB1, LAMB2, LAMC1, LAYN, LBH, LGALS1, LIMA1, LMO7, LOX, LOXL1, LOXL2, LPAR1, LRP1, LRRC10, LRRC17,
LTBP1, LTBP2, LUM, MAP4, MASP1, MFAP2, MFAP4, MFGE8, MKX, MMP2, MRC2, MRGPRF, MXRA5, MXRA5Y, MXRA7, MXRA8, MYBPC3, MYH6, MYL3, MYL4, MYL7, MYL9, MYLK, MYO1C, MYOCD,
MYOZ2, MYZAP, NEBL, NEK7, NFATC4, NID1, NID2, NKX2-5, NKX3-2, NPPA, NTN4, OSR2, OXTR, P3H3, PALLD, PALM2AKAP2, PAMR1, PARVA, PCDH18, PCDHGB5, PCOLCE, PDE5A, PDGFC, PDGFRA, PDGFRB,
PGM5, PKD2, PLN, PMP22, PODN, POPDC1, POPDC2, PPIC, PRRX1, PRRX2, PRSS12, PSG10P, PSG5, PTK7, PTPN21, PTPRM, PXDN, QSOX1, RAI14, RBMS1, RBMS3, RBPMS, RCN3, RECK, RHOQ,
RP11-181D18.4, RP11-203L2.3, RP11-231C18.3, RP11-415I12.2, RP11-576C2.1, RP3-405J10.2, RYR2, SAMD4A, SCARF2, SCN5A, SELENOM, SEMA5A, SEPTIN10, SEPTIN11, SERPINH1, SFRP1, SH2D4A, SH3PXD2A, SHOX2, SLC66A1LP, SLIT3, SNAI2, SNX18, SOCS5, SPARC,
SSC5D, STAT2, SULF1, SVEP1, SYDE1, SYNPO2L, TBX15, TBX18, TBX20, TBX3, TCF21, TEAD1, TEAD3, TECRL, TGFB1I1, THBS1, THBS2, THSD4, TIMP2, TMEM119, TMTC1, TNFRSF11B, TNNI3, TNNT2, TNS1,
TNS3, TPM4, TRAM2, TRHDE, TRNP1, TSPAN9, TWIST1, TWIST2, TWSG1, UBL4B, UNC45B, UNC5B, USP53, VASN, VEGFC, WNT2, WNT5A, WNT5B, YAP1, ZCCHC24, ZHX3, ZNF300P1, ZNF469
